Organism: Arabidopsis thaliana
Source: Gene Ontology annotations
Aspect: cellular component
Evidence codes: IBA biological aspect of ancestor; IEA electronic annotation

Genes annotated directly (1):
- AT2G43770 (Transducin/WD40 repeat-like superfamily protein): part of, IEA

Genes annotated directly: part of, IBA (12):
- AT1G25988 (coiled-coil protein, putative (DUF572))
- AT3G06455 (ubiquitin family protein)
- AT5G56900 (CwfJ-like family protein / zinc finger (CCCH-type) family protein)
- AT5G45990 (crooked neck protein, putative / cell cycle protein)
- AT3G05070 (Cwf18 pre-mRNA splicing factor)
- AT1G25682 (coiled-coil protein (DUF572))
- AT4G01000 (Ubiquitin-like superfamily protein)
- AT5G28740 (Tetratricopeptide repeat (TPR)-like superfamily protein)
- AT5G41770 (crooked neck protein, putative / cell cycle protein)
- AT3G18790 (pre-mRNA-splicing factor ISY1-like protein)
- AT3G13210 (crooked neck protein, putative / cell cycle protein)
- AT3G51110 (Tetratricopeptide repeat (TPR)-like superfamily protein)

Further genes annotated to more specific terms (2):
AT2G42330, STIPL1

GO term: post-mRNA release spliceosomal complex
A spliceosomal complex that is formed following the release of the spliced product from the post-spliceosomal complex and contains the excised intron and three snRNPs, either U2 or U12, U5, and either U6 or U6atac.
Identifier: GO:0071014
Parent terms: is a spliceosomal complex
Child terms with annotated genes: U2-type post-mRNA release spliceosomal complex (2)
